# tRNA N(6)-L-threonylcarbamoyladenine synthase activity

Organism: Canis lupus familiaris
Source: Gene Ontology annotations
Aspect: molecular function
Evidence codes: IEA electronic annotation

Catalysis of the reaction: L-threonylcarbamoyladenylate + adenine(37) in tRNA = AMP + N(6)-L-threonylcarbamoyladenine(37) in tRNA.

Genes annotated directly (2):
- OSGEP (O-sialoglycoprotein endopeptidase): enables, IEA
- OSGEPL1 (O-sialoglycoprotein endopeptidase like 1): enables, IEA

Identifier: GO:0061711
Synonyms: N(6)-L-threonylcarbamoyladenine synthase activity; t6A synthase activity
Parent terms: is a acyltransferase activity, transferring groups other than amino-acyl groups; is a catalytic activity, acting on a tRNA
